# PKNOX1 (PBX/knotted 1 homeobox 1)

Organism: Homo sapiens
Source: ChEA3 tissue library, endocrine glands
Content: genes co-expressed with the factor in samples of this tissue

Co-expressed genes (300):
KIF19, FNBP1P1, PPY2P, BTBD17, MAPDA, GRK1, ENTREP1, SH2D6, EMID1, NMU, CTD-2554C21.2, SIGLEC7, TSPEAR, ACVR2A, DSG3, FBXO7, KRABD4, HNRNPA1P8, FAM180B, DNAJC19, CYP4F32P, SYCE1, EXOC3L2, DCAF4L1, ZNF257,
RWDD3, MYH3, ZIK1P1, RP11-226E21.4, CLEC18A, ABI3BP, EBF4, CCS, PIWIL3, RPL23AP43, MAP4K2, CXXC4, SERPINI2, PLRG1, RP11-23J18.1, CCT6P2, SERTAD3, RP4-635E18.9, ENKUR, ZNF563, CYP2B7P, ACTG1P11, ACTG1P2, CLXN, CATSPER2P1,
GXYLT1P2, PPP2R3B, RP11-232D9.2, RP11-815J4.5, ENTR1P2, ZDHHC8BP, XTBD1P1, RP11-624J6.2, UGT3A1, ORM2, FBXW4P1, AC073464.4, MROH6, CSNK1A1L, NELL1, AC005019.2, TBX22, FBF1, RBP5, CEP135, CFL1P2, SYN3, CCL23, RPL8P2, LDB1,
ZNF710, C8orf44, NPHP1, PRDM15, ZNF418, RASSF1, CSRP2, HIGD1AP1, EEF1GP8, AL356289.1, ITLN2, CTD-3187F8.6, SNX2, GRK7, GSTM2, STX18, HOXB8, CTD-2086L14.1, SLC25A38, RP11-313J2.1, GIMAP7, VAMP5, GRK4, USP4, TDRD1,
HNRNPA1P17, ARRDC1, CTD-3105H18.18, TLCD4-RWDD3, GOLGA8R, CRX, ZNF587B, RP11-453N18.1, C1orf167, FAM13C, PDRG1, ZNF593, GYG2P1, CNOT7P1, CDK2AP2, ATOX1, TMEM88, MRPL49, CWH43, CDKL3, ARHGEF4, KNG1, BNIP3P37, ANPEP, METTL23,
XRCC1, SALL3, FRG2C, MTCO3P13, RP11-3K16.1, AKR7L, PLA2G2C, NUGGC, CAPN13, MTND4P35, HNRNPA1P6, RP11-244E17.1, ZNF274, XTBD1, CAMK1D, ZNF681, ZSCAN10, AC009245.3, CICP27, RP11-339A7.1, IFT43, ITIH1, AC019050.1, AC004980.9, BRCA1,
AP002381.2, RP11-96L14.7, ERN2, APOBEC3A, ZNF713, RPL35P5, NOSIP, TMEM185A, ASPA, TTYH2, SIAH2, GAPDHP71, SULT1C4, FAM47E, ACAD8, AC010468.1, ZCCHC17, KLHDC1, RILPL1, PANO1, CH17-60O17.11, IGHVII-44-2D, MKRN3, ACTG1P9, MAPKBP1,
ZNF667, N4BP2L1, NTN5, BRD7P2, FAH, SLC25A5P1, TUBG2, CCDC62, ARID1A, LDHC, LAX1, RP11-705C15.2, GNG4, SDHD, IGFALS, FAM117A, IL22RA1, METTL26, VENTXP4, MAML1, TSEN54, GALNT13, KLK2, IARS2P1, FAM9B,
RP11-619A10.1, RP11-64K7.1, SPIRE2, MZT2A, LRRC37A6P, MYMK, SEMA3D, MAP1LC3B2, INGX, RPIA, RP11-552J9.11, YJEFN3, SMPD3, ENTR1, LIAS, SPATA21, AQP6, RNF212, IYD, CFHR1, LGI3, CERS4, RP11-215A21.2, TARDBPP2, AL353662.1,
LOC102724594, IFT122, ERAL1, KIT, NUP54, TRPV3, BNIP3P17, C2CD2L, TRPC2, LMX1B, KCNK10, RP11-314N13.10, KIR3DX1, ARHGAP8, RADX, MRO, HCFC1R1, CRIPTO3, UBXN2A, PGS1, MYL10, RP5-859M6.1, DOC2GP, MCUB, CPSF4,
GLB1L2, SLC6A16, CNOT10, TOX3, RMND5B, RP11-307A17.2, AC016712.1, ZNF90, TECPR1, LYSMD1, POLR1C, CECR2, AQP12B, ARL2, PPP5D1P, FBXO43, PNPLA3, TMC1, SLC6A11, ZNF391, RHD, FAM74A4, TRPM3, RP11-64C12.3, NR4A1,
PRKAB1, CCDC154, PRMT2IP, TCP11L1, KLHL35, RP11-34P13.16, CCN1, DNAJA4, AC093838.4, GOLGA8J, GRAMD4P3, DZIP1, CRB3P1, SLC6A13, PBX4, TIE1, RPL12P4, GSTA3, MEFV, FGF22, LIPC, HMGN2P46, RP11-297L17.6, SLC25A26, FGFR3
